Ayme-Gripp syndrome ORPHA:1272
Homo sapiens, Enrichr library Orphanet Augmented 2021

Set type: genes associated with a disease
Resource: http://www.orphadata.org/

Genes (101):
A2M ADA2 AUTS2 BEX4 C1QA C1QB C1QC C3AR1 CACNA1C CALCOCO1 CAPN3 CCND2 CCR5 CD14 CD163 CD2 CD4 CD93 CELF2 CLEC10A CLIC5 CMKLR1 COL5A3 CPQ CSF1R
CTLA4 CTSO CX3CR1 CYP27A1 EIF4E3 ENPP2 EPB41L3 F13A1 FCGR3A FGL2 FOLR2 FPR3 FRMD4B FXYD6 GAS7 GFRA2 GGTA1P GIMAP4 GIMAP5 GIMAP6 GIMAP7 GIMAP8 GPR155 GPR34 GPRIN3
GZMA GZMK HECA IL10RA ITM2B JAML KCNA2 KDM7A LDLRAD4 LPAR6 LYVE1 MAF MAFB MAN1C1 MRC1 MS4A6A MTSS1 NCOA1 NDRG2 P2RY14 PIK3IP1 PIK3R1 PLA2G7 PLCL1 PLXDC2
PNRC1 PTGDR PTGDS RAI2 RAMP3 RASGEF1B RCAN2 RORA S1PR1 SATB1 SERPING1 SESN3 SIGLEC1 SLA SLC40A1 SLC9A9 STAB1 SYNE1 TMEM176A TMEM176B TSHZ2 TSHZ3 TYROBP VSIG4 YPEL2
YPEL3
